Organism: Homo sapiens
Source: Harmonizome dataset DrugBank Drug Targets
Set type: drug
Association: protein-drug associations by manual literature curation
Measurement: association by literature curation

Genes (25):
- GRIN2D (glutamate ionotropic receptor NMDA type subunit 2D)
- GABRB1 (gamma-aminobutyric acid type A receptor subunit beta1)
- GABRA2 (gamma-aminobutyric acid type A receptor subunit alpha2)
- GABRA5 (gamma-aminobutyric acid type A receptor subunit alpha5)
- GRIN3A (glutamate ionotropic receptor NMDA type subunit 3A)
- GRIN3B (glutamate ionotropic receptor NMDA type subunit 3B)
- GABRD (gamma-aminobutyric acid type A receptor subunit delta)
- GABRE (gamma-aminobutyric acid type A receptor subunit epsilon)
- GABRB2 (gamma-aminobutyric acid type A receptor subunit beta2)
- GABRA6 (gamma-aminobutyric acid type A receptor subunit alpha6)
- GRIN2A (glutamate ionotropic receptor NMDA type subunit 2A)
- GABRA3 (gamma-aminobutyric acid type A receptor subunit alpha3)
- GABRA1 (gamma-aminobutyric acid type A receptor subunit alpha1)
- GABRQ (gamma-aminobutyric acid type A receptor subunit theta)
- GABRG2 (gamma-aminobutyric acid type A receptor subunit gamma2)
- GRIN2B (glutamate ionotropic receptor NMDA type subunit 2B)
- GABRG1 (gamma-aminobutyric acid type A receptor subunit gamma1)
- GABRA4 (gamma-aminobutyric acid type A receptor subunit alpha4)
- GABRG3 (gamma-aminobutyric acid type A receptor subunit gamma3)
- GRIN1 (glutamate ionotropic receptor NMDA type subunit 1)
- SLC36A1 (solute carrier family 36 member 1)
- GRM5 (glutamate metabotropic receptor 5)
- GABRP (gamma-aminobutyric acid type A receptor subunit pi)
- GRIN2C (glutamate ionotropic receptor NMDA type subunit 2C)
- GABRB3 (gamma-aminobutyric acid type A receptor subunit beta3)

Set: Acamprosate
Link: http://www.drugbank.ca/drugs/DB00659
